gallstones
Mus musculus (genes given as human orthologs), Harmonizome dataset MPO Gene-Phenotype Associations

Solid crystalline precipitates in the BILIARY TRACT, usually formed in the GALLBLADDER, resulting in the condition of CHOLELITHIASIS. Gallstones, derived from the BILE, consist mainly of calcium, cholesterol, or bilirubin. (Experimental Factor Ontology, EFO_0004210)

Link: http://www.informatics.jax.org/searches/Phat.cgi?id=MP:0002830
Set type: phenotype
Association: gene-phenotype associations from phenotyping studies of knockout mice
Measurement: association by various assays depending on phenotype

Genes (9):
A2M, PCTP, SPTA1, CCKAR, ANK1, GPBAR1, VTI1B, MUC1, LDLR
